Gene list: basal cell carcinoma
Species: Homo sapiens
Database: Harmonizome dataset KEGG Pathways
Description: A malignant skin neoplasm that seldom metastasizes but has potentialities for local invasion and destruction. Clinically it is divided into types: nodular, cicatricial, morphaic, and erythematoid (pagetoid). They develop on hair-bearing skin, most commonly on sun-exposed areas. Approximately 85% are found on the head and neck area and the remaining 15% on the trunk and limbs. (From DeVita Jr et al., Cancer: Principles & Practice of Oncology, 3d ed, p1471). (Experimental Factor Ontology, EFO_0004193)
Link: http://www.genome.jp/kegg/pathway/hsa/hsa05217.html
Set type: pathway
Association: protein-pathway associations from curated pathways
Measurement: association by literature curation

Genes (55):
- APC (APC regulator of Wnt signaling pathway)
- APC2 (APC regulator of Wnt signaling pathway 2)
- AXIN1 (axin 1)
- AXIN2 (axin 2)
- BMP2 (bone morphogenetic protein 2)
- BMP4 (bone morphogenetic protein 4)
- CTNNB1 (catenin beta 1)
- DVL1 (dishevelled segment polarity protein 1)
- DVL2 (dishevelled segment polarity protein 2)
- DVL3 (dishevelled segment polarity protein 3)
- FZD1 (frizzled class receptor 1)
- FZD10 (frizzled class receptor 10)
- FZD2 (frizzled class receptor 2)
- FZD3 (frizzled class receptor 3)
- FZD4 (frizzled class receptor 4)
- FZD5 (frizzled class receptor 5)
- FZD6 (frizzled class receptor 6)
- FZD7 (frizzled class receptor 7)
- FZD8 (frizzled class receptor 8)
- FZD9 (frizzled class receptor 9)
- GLI1 (GLI family zinc finger 1)
- GLI2 (GLI family zinc finger 2)
- GLI3 (GLI family zinc finger 3)
- GSK3B (glycogen synthase kinase 3 beta)
- HHIP (hedgehog interacting protein)
- LEF1 (lymphoid enhancer binding factor 1)
- PTCH1 (patched 1)
- PTCH2 (patched 2)
- SHH (sonic hedgehog signaling molecule)
- SMO (smoothened, frizzled class receptor)
- STK36 (serine/threonine kinase 36)
- SUFU (SUFU negative regulator of hedgehog signaling)
- TCF7 (transcription factor 7)
- TCF7L1 (transcription factor 7 like 1)
- TCF7L2 (transcription factor 7 like 2)
- TP53 (tumor protein p53)
- WNT1 (Wnt family member 1)
- WNT10A (Wnt family member 10A)
- WNT10B (Wnt family member 10B)
- WNT11 (Wnt family member 11)
- WNT16 (Wnt family member 16)
- WNT2 (Wnt family member 2)
- WNT2B (Wnt family member 2B)
- WNT3 (Wnt family member 3)
- WNT3A (Wnt family member 3A)
- WNT4 (Wnt family member 4)
- WNT5A (Wnt family member 5A)
- WNT5B (Wnt family member 5B)
- WNT6 (Wnt family member 6)
- WNT7A (Wnt family member 7A)
- WNT7B (Wnt family member 7B)
- WNT8A (Wnt family member 8A)
- WNT8B (Wnt family member 8B)
- WNT9A (Wnt family member 9A)
- WNT9B (Wnt family member 9B)
